# MP_DECREASED_RENAL_FAT_PAD_WEIGHT

Organism: Mus musculus
Source: MSigDB 2026.2.Mm, Mammalian Phenotype Ontology

less than average weight of the encapsulated adipose tissue associated with the kidney

Members (10):
Apol6, Adipor2, G0s2, Bscl2, Sik3, Plaat3, Sh3pxd2b, Ccny, Tnks, Sprtn

Exact source: MP:0009303
